Organism: Bos taurus
Source: Gene Ontology annotations
Aspect: molecular function
Evidence codes: IBA biological aspect of ancestor; IEA electronic annotation

Genes annotated directly (1):
- ORM1 (orosomucoid 1): enables, IBA

Genes annotated directly: enables, IEA (7):
- ALB (albumin)
- CBLIF (cobalamin binding intrinsic factor)
- GOLGA1 (golgin A1)
- LBP (lipopolysaccharide binding protein)
- MMADHC (metabolism of cobalamin associated D)
- SERPINA6 (serpin family A member 6)
- STARD7 (StAR related lipid transfer domain containing 7)

Further genes annotated to more specific terms (215):
A0A3Q1NMV1, A0AAA9S621, A0AAA9SJ06, ABCA1, ABCA12, ABCA13, ABCA14, ABCA16, ABCA2, ABCA3, ABCA4, ABCA6, ABCA7, ABCA9, ABCB1, ABCB4, ABCG1, ABCG5, AFG3L2, AIP, ANO3, ANO4, APLF, APOA1, APOA2,
APOA4, APOB, APOE, ARV1, ASF1A, ASF1B, ASNA1, ATAD1, ATG2A, ATG9A, ATG9B, ATOX1, ATP10A, ATP10B, ATP10D, ATP11A, ATP11B, ATP11C, ATP13A1, ATP7A, ATP8A1, ATP8A2, ATP8B1, ATP8B2, ATP8B3,
ATP8B4, ATP9A, ATP9B, BAG6, BLTP3B, CCS, CDC50B, CDON, CERT1, CHAF1A, CIDEA, CIDEB, CIDEC, CLPTM1L, COX11, COX17, CPTP, CRLF1, CSE1L, DAXX, DNAJB11, DPH3, DUSP16, E1BAP8, EMC1,
EMC10, EMC2, EMC3, EMC4, EMC6, EMC7, EMC8, EMC9, ESYT1, FABP1, FXN, GAS1, GET4, GLTP, GLTPD2, GM2A, GRAMD1C, HBA, HBB, HBE1, HBE2, HBE4, HBG, HBM, HBZ,
HIKESHI, HIRIP3, IFT122, IFT140, IPO11, IPO13, IPO4, IPO5, IPO7, IPO8, IPO9, JDP2, KPNA1, KPNA2, KPNA4, KPNA5, KPNA6, KPNA7, KPNB1, LOC107131172, LOC112441535, LOC112447392, LOC132345653, LOC516849, LOC536660,
LOC616782, MB, MMGT1, MTCH2, MTTP, NASP, NDUFAB1, NFS1, NGB, NPC1, NPC1L1, NPC2, NUBP1, NUBP2, NUBPL, NUP214, NUTF2, OSBP, OSBPL10, OSBPL2, OSBPL3, OSBPL5, OSBPL6, OSBPL7, OXA1L,
PARK7, PCTPC, PDCD2, PDZD8, PEX19, PEX5, PFDN2, PFDN5, PFDN6, PHETA2, PITPNA, PITPNB, PITPNC1, PITPNM1, PITPNM2, PITPNM3, PLEKHA8, PLEKHJ1, PLSCR1, PLSCR2, PLSCR3, PLSCR4, PLSCR5, PRDM12, PRELID1,
PRELID2, PRELID3A, PRELID3B, PTCH1, PTMA, RANBP17, RFT1, SCO2, SCP2, SERINC2, SERINC3, SNUPN, SPTY2D1, STAR, STARD3NL, STARD5, SUPT16H, TCAP, TIMM10, TIMM22, TIMM9, TMEM63B, TNPO1, TNPO2, TTC1,
TTPA, VAT1, VDAC2, VMP1, VPS72, WDR35, WFS1, WRAP53, XKR8, XPO1, XPO4, XPO5, XPO6, XPO7, ZNG1

GO term: molecular carrier activity
Directly binding to a specific ion or molecule and delivering it either to an acceptor molecule or to a specific location.
Identifier: GO:0140104
Parent terms: is a molecular_function
Child terms with annotated genes: lipid carrier activity (107); oxygen carrier activity (12); metallochaperone activity (13); sulfur carrier activity (1); nucleocytoplasmic carrier activity (27); phosphopantetheine-dependent carrier activity (1); protein carrier activity (56)
